# double-strand break repair via nonhomologous end joining

Organism: Macaca mulatta
Source: Gene Ontology annotations
Aspect: biological process
Evidence codes: IBA biological aspect of ancestor; IEA electronic annotation

The repair of a double-strand break in DNA in which the two broken ends are rejoined with little or no sequence complementarity. Information at the DNA ends may be lost due to the modification of broken DNA ends. This term covers instances of separate pathways, called classical (or canonical) and alternative nonhomologous end joining (C-NHEJ and A-NHEJ). These in turn may further branch into sub-pathways, but evidence is still unclear.

Genes annotated directly (3):
- NHEJ1 (non-homologous end joining factor 1): involved in, IEA; IBA
- XRCC5 (X-ray repair cross complementing 5): involved in, IEA; IBA
- XRCC6 (X-ray repair cross complementing 6): involved in, IEA; IBA

Genes annotated directly: involved in, IEA (13):
PRPF19, XRCC1, ASTE1, PSMD14, RNF168, LMNA, ERCC4, TP53BP1, PRKDC, SMARCAL1, KDM2A, ERCC1, APLF

Genes annotated directly: involved in, IBA (6):
DCLRE1A, DCLRE1B, DCLRE1C, DNTT, POLB, POLM

Genes annotated directly: involved in, IBA; IEA (9):
CYREN, F6YRS3, LIG4, MRE11, PAXX, PNKP, POLL, SETMAR, XRCC4

Further genes annotated to more specific terms (13):
ERCC6 ERCC6L2 ERCC8 HELQ HMCES LIG3 NBN PLK1 POLQ RHNO1 TOPBP1 UVRAG ZBTB7A

Identifier: GO:0006303
Synonyms: NHEJ
Parent terms: is a double-strand break repair
Child terms with annotated genes: double-strand break repair via classical nonhomologous end joining (10); double-strand break repair via alternative nonhomologous end joining (8)
